Rhipicephalus appendiculatus: curated Gene Ontology annotations
Source: UniProt-GOA
Evidence codes: EXP inferred from experiment; ISS sequence or structural similarity

extracellular region (cellular component, GO:0005576)
- M1P048 (Japanin-like-RA1): located in, ISS
- M1NKV5 (Japanin-like-RA2): located in, ISS
- M1MR49 (Japanin): located in, EXP PMID:23825947
